# glomerular parietal epithelial cell differentiation

Organism: Gallus gallus
Source: Gene Ontology annotations
Aspect: biological process
Evidence codes: IEA electronic annotation

The process in which a relatively unspecialized cell acquires specialized features of a glomerular parietal epithelial cell. Glomerular parietal epithelial cells are specialized epithelial cells that form tight junctions as a barrier to protein transport.

Genes annotated directly (1):
- PROM1 (prominin 1): involved in, IEA

Further genes annotated to more specific terms (1):
FOXJ1

Identifier: GO:0072139
Parent terms: is a glomerular epithelial cell differentiation
Child terms with annotated genes: glomerular parietal epithelial cell development (1)
